# L-threonine transmembrane transporter activity

Organism: Gallus gallus
Source: Gene Ontology annotations
Aspect: molecular function
Evidence codes: IBA biological aspect of ancestor; IEA electronic annotation

Enables the transfer of L-threonine from one side of a membrane to the other. L-threonine is (2R*,3S*)-2-amino-3-hydroxybutanoic acid.

Genes annotated directly (1):
- SLC1A4 (solute carrier family 1 member 4): enables, IBA; IEA

Identifier: GO:0015195
Parent terms: is a neutral L-amino acid transmembrane transporter activity; is a L-amino acid transmembrane transporter activity
